Organism: Rattus norvegicus
Source: Rat Genome Database disease ontology annotations
Further genes annotated only to more specific terms: 1881
Evidence codes: ISO sequence orthology

Genes annotated directly (2):
- Xrcc1 (X-ray repair cross complementing 1): susceptibility, ISO PMID:23534771
- Xrcc3 (X-ray repair cross complementing 3): susceptibility, ISO PMID:23534771

Disease: central nervous system cancer
A nervous system cancer that is located in the central nervous system.
Identifier: DOID:3620
Synonyms: CNS neoplasm; malignant neoplasm of central nervous system; malignant tumor of CNS
Parent terms: is a nervous system cancer; is a Central Nervous System Neoplasms
Child terms with annotated genes: brain cancer (1855); central nervous system sarcoma (5); cranial nerve malignant neoplasm (4); meningioma (46); central nervous system germ cell tumor (6); central nervous system melanocytic neoplasm (1); central nervous system mesenchymal non-meningothelial tumor (2); spinal cancer (3); central nervous system hematologic cancer (20)
